Organism: Homo sapiens
Source: Enrichr library Jensen COMPARTMENTS
Set type: proteins located in a subcellular compartment
Resource: http://compartments.jensenlab.org/

Genes (122):
LGALS4, WFDC1, CDC73, HLA-B, VANGL2, PGLYRP1, SELENBP1, ATP8A1, DTX1, CLPB, LY6G6C, DCPS, ATOH7, ATP6V1A, TRN-GTT2, HDX, DEGS1, H2AZ2, IFI27L1, CCL26, TRS-AGA2, TECR, PPP1R3C, HINFP, TOX,
PES1, SLBP, SNRPD2, POLI, AFG1L, CYP3A4, SYMPK, TARBP2, ARSL, CKAP2, CPSF3, PPP3CA, RSPO1, CYP2C9, EDNRB, FANCB, SETBP1, EPHX2, HEXB, CAND2, CTR9, DCXR, H1-5, GPT2, SCX,
DAND5, MLC1, SUPT6H, NPAT, ACP1, HYLS1, FUT2, GPANK1, CYP2C19, SNRPD1, NR4A1, ILF3, LEO1, PPP1R3B, PACRG, POLR3H, BRPF1, NLRX1, P4HTM, SYCN, SETD1A, POU2F3, FBL, YJU2B, TST,
SUMF2, PTMS, LRRC4C, PRPF3, TCOF1, PSD, PPIG, CYTH3, ERVW-1, SRSF2, POU2F1, SCARNA10, HLA-A, GPR148, SH2D1A, HSD11B2, BAK1, LSM11, COMMD3, ARSH, GON4L, AFG2A, SCIN, COIL, DDX20,
CBS, LBX1, LCN2, AURKA, ZIC1, HAND2-AS1, LSM10, RPL22, KNTC1, HOXA1, PHC3, WDHD1, CRX, SCN2A, SPATA20, RTF1, FANCL, ZEB1, ERBB2, LCP1, LSM1, GUSB

Gene list: Histone locus body
